Organism: Mus musculus
Source: Mouse Genome Informatics, Mammalian Phenotype annotations of single-gene genotypes

Genes whose perturbation gives this phenotype (1):
- Apaf1 (apoptotic peptidase activating factor 1): Apaf1<tm1Her>/Apaf1<tm1Her> PMID:10656767

Further genes annotated to more specific terms (50):
Arhgap1, Atr, Aurkb, Babam2, BC004004, Bcl2l11, Birc6, Btrc, Bub1, Casp3, Casp7, Ccdc47, Ccdc6, Ccdc80, Cflar, Dap3, Dcc, Ddias, Ddit3, Dkc1, Eloa, Fadd, Gnl3, Gpx7, Ikbkb,
Ikbkg, Ing1, Lum, Lzts1, Mad2l1bp, Mapkap1, Mgst2, Ncoa6, Nfe2l2, Npm1, Pdgfrb, Plp2, Rad54l2, Raf1, Rassf5, Rb1cc1, Sesn2, Sh3glb1, Skp2, Sod1, Taf4, Tnip1, Trp53, Tsnax, Usp22

Phenotype: abnormal fibroblast apoptosis
change in the timing or the number of fibroblast cells undergoing programmed cell death
Identifier: MP:0013500
Parent terms: is a abnormal apoptosis; is a abnormal fibroblast physiology
Child terms with annotated genes: increased fibroblast apoptosis (35); decreased fibroblast apoptosis (16)
